Organism: Mus musculus
Source: miEAA, GO Annotations indirect mature

microRNAs (35):
- mmu-let-7b-5p
- mmu-miR-133a-3p
- mmu-miR-15a-5p
- mmu-miR-1941-5p
- mmu-miR-19b-3p
- mmu-miR-1a-3p
- mmu-miR-207
- mmu-miR-223-3p
- mmu-miR-296-3p
- mmu-miR-297a-5p
- mmu-miR-298-5p
- mmu-miR-301b-3p
- mmu-miR-3090-3p
- mmu-miR-30e-5p
- mmu-miR-324-3p
- mmu-miR-329-3p
- mmu-miR-335-3p
- mmu-miR-342-3p
- mmu-miR-343
- mmu-miR-345-3p
- mmu-miR-3473c
- mmu-miR-34a-5p
- mmu-miR-34b-5p
- mmu-miR-362-3p
- mmu-miR-377-3p
- mmu-miR-466d-5p
- mmu-miR-466f-3p
- mmu-miR-466i-3p
- mmu-miR-466i-5p
- mmu-miR-466k
- mmu-miR-466l-5p
- mmu-miR-467f
- mmu-miR-758-3p
- mmu-miR-7b-5p
- mmu-miR-96-3p

microRNA set: amyloid-beta clearance (GO:0097242)
